Organism: Drosophila melanogaster
Source: Alliance of Genome Resources disease annotations

Associated genes (1):
- Prnp: implicated, CEA (P{UAS-PrP.P101L}unspecified) PMID:17135402; CEA (P{UAS-Prnp.P101L}unspecified) PMID:20829230; CEA (P{UAS-Prnp.P101L.M}unspecified) PMID:24686303

Disease: Gerstmann-Straussler-Scheinker syndrome
A prion disease characterized by adult onset of memory loss, dementia, ataxia, and pathologic deposition of amyloid-like plaques in the brain.
Identifier: DOID:4249
Synonyms: cerebellar ataxia, progressive dementia, and amyloid deposits in CNS; cerebral amyloidosis with spongiform encephalopathy; Gerstmann-Straussler disease; Gerstmann-Straussler diseases; Gerstmann-Straussler inherited spongiform encephalopathy; Gerstmann-Straussler-Scheinker disease
Parent terms: is a dementia; is a prion disease; is a Nervous System Heredodegenerative Disorders
